Escherichia phage fd: curated Gene Ontology annotations
Source: UniProt-GOA
Evidence codes: IDA direct assay; IMP mutant phenotype; ISS sequence or structural similarity

host cell membrane (cellular component, GO:0033644)
- III (Attachment protein G3P): located in, ISS
- VI (Head virion protein G6P): located in, ISS

host cell plasma membrane (cellular component, GO:0020002)
- I (Gene 1 protein): located in, ISS
- IV (Virion export protein): located in, ISS

viral capsid (cellular component, GO:0019028)
- III: located in, IMP PMID:10756036; located in, IMP PMID:10329170

rolling circle single-stranded viral DNA replication (biological process, GO:0039684)
- II (Replication-associated protein G2P): involved in, IDA PMID:7016862
- V (DNA-Binding protein G5P): involved in, IDA PMID:4559110

virion attachment to host cell pilus (biological process, GO:0039666)
- III: involved in, IMP in interaction with taxon 316385 PMID:10756036; involved in, IMP in interaction with taxon 469008 PMID:10756036; involved in, IMP in interaction with taxon 83333 PMID:10329170
